Relations of Homo sapiens HIKESHI in MSigDB transcription factor motif sets, through Pathway Commons

HIKESHI has its expression controlled by ELK1; HNF4A; HSF1; HSF2.